# alpha-Linolenic acid metabolism

Organism: Caenorhabditis elegans
Source: WormEnrichr library KEGG 2019
Set type: genes taking part in a curated pathway

Genes (11):
acox-1.1 acox-1.2 acox-1.3 acox-1.4 acox-1.5 acox-1.6 acox-3 C03H5.4 C07E3.9 ipla-2 ipla-3
